hsa-miR-589
Homo sapiens, Harmonizome dataset TargetScan Predicted Nonconserved microRNA Targets

microRNA 589. microRNAs (miRNAs) are short (20-24 nt) non-coding RNAs that are involved in post-transcriptional regulation of gene expression in multicellular organisms by affecting both the stability and translation of mRNAs. miRNAs are transcribed by RNA polymerase II as part of capped and polyadenylated primary transcripts (pri-miRNAs) that can be either protein-coding or non-coding. The primary transcript is cleaved by the Drosha ribonuclease III enzyme to produce an approximately 70-nt stem-loop precursor miRNA (pre-miRNA), which is further cleaved by the cytoplasmic Dicer ribonuclease to generate the mature miRNA and antisense miRNA star (miRNA*) products. The mature miRNA is incorporated into a RNA-induced silencing complex (RISC), which recognizes target mRNAs through imperfect base pairing with the miRNA and most commonly results in translational inhibition or destabilization of the target mRNA. The RefSeq represents the predicted microRNA stem-loop. [provided by RefSeq, Sep 2009] (NCBI Entrez Gene Database, 693174)

Link: http://www.targetscan.org/cgi-bin/targetscan/vert_70/targetscan.cgi?mirg=hsa-miR-589
Set type: microRNA
Association: target gene-microRNA associations predicted using nonconserved miRNA seed sequences
Measurement: association by computational motif search

Genes (361):
TRMT1L, ANKLE2, BPNT1, CMTM6, ERV3-1, HHAT, NUDT16, TMEM132D, ZNF501, ERRFI1, BPY2C, POLR2G, BPY2B, CRYM, SLC3A1, LYPLAL1, FAM86B1, NIN, FAM86B2, UCP3, SLFN5, RCAN3, LAT, BPY2, ROR1,
ATP23, SDR42E1, FTHL17, BPGM, BABAM1, NIPSNAP3A, VEZT, FAM50B, IFI6, PNPO, CPLX4, SPATA46, CAT, HLA-DOA, SET, KRTAP2-3, MGAT5B, AMER2, ALKBH5, GTSF1, MATCAP2, TMPRSS13, SEPHS2, BAG1, RNF212,
ARHGAP29, PRR15, FAM114A2, SESTD1, TNS4, PURG, GADL1, HCAR1, TRIM27, ZMYND19, GABRP, TFAP2B, PHKB, PTGS1, PITPNB, TPCN2, SIRPG, ACTR8, DSCAM, PGAM1, CNTNAP4, ADGRE5, EGR1, BEST4, SEMA6A,
GNL1, ARMC10, PRMT3, TTC39A, HTRA3, CASP9, PGAM4, THPO, CALCOCO1, SLC25A38, NDE1, LPAR5, CYP11A1, AKAP1, PNPLA4, NKX3-1, HNRNPH3, ACOX1, ZNF506, GPT2, SALL3, TBX3, C3AR1, POU6F1, PDGFRB,
TMEM163, ACER3, THTPA, ZNF208, MRPL22, IL12RB1, DELE1, LRRC75A, SYT10, MPPE1, ZC4H2, POMZP3, IRS1, SLC25A20, TMEM176B, UMPS, HYDIN, MED20, R3HDML, PLPPR2, PSMD9, KBTBD11, SP100, OAS2, HAUS3,
ZHX3, MS4A1, CDHR3, SPRYD7, MOB3C, PCM1, PRKAR2A, TRIP6, OTUD7B, CALR, LYPD5, TMEM245, ZC3H18, MED4, RUMY4, RUMY2, RUMY1, SYNJ2, H2BC21, SIT1, ATF7, AASS, LRRN4CL, ZBTB22, ARLN,
RP1, DCUN1D2, LRATD1, NPC2, FAM20B, MME, MAPK14, KANK1, KIF18A, BIN2, TMEM237, XRCC1, LUZP2, MINDY1, KBTBD13, ZNF473, FANCB, ZNF250, SYN1, SPG21, ENDOD1, G3BP1, FUT3, PRCP, TUBB1,
C10orf71, HIF3A, VANGL2, VPS13D, TTLL11, ITGB3, DHFR, ZNF445, FGF3, ZNF235, PRF1, C2CD4C, EPHA10, RTN3, LSM4, PTGIR, PLEKHN1, ANKRD29, KRT222, GYPA, CIAO3, ELOVL5, DCLRE1B, ZNF764, CCNA2,
SLC35F1, USP38, DHFR2, ZNF829, RNASEL, GCC1, ADGRG2, UNC5C, ALG13, PHLPP1, LRRC57, COQ8A, MTG2, CMTM4, CNNM1, MOXD1, MOCS1, NBR1, SBNO1, GLCE, TNNI1, JAKMIP3, CLEC2L, CAVIN1, DEFB132,
HEMK2, RPL17-C18orf32, VCPIP1, UBE2W, RETSAT, BBX, PLCXD1, C18orf32, ELF5, FBXO17, PCNX4, NT5C1B, ABCC11, ARID1B, NOTCH2, CNOT6, MAGEL2, PLCXD3, ATXN7L1, CHD1L, RTN4RL1, JMJD7, EPS15, HSD3B2, PHETA2,
MTREX, ASPH, HS3ST4, LOC100132146, SHCBP1, IVD, ZNF324B, IDS, PEG3, IFIT5, DERL3, GLYCTK, LMBRD1, ACTN2, DGCR6, CTSE, FGFBP3, ZNF420, KYAT3, RALGPS1, SAMTOR, ABCA8, DCAF4L1, BCLAF3, GPR158,
FZD3, NIT2, FBXL5, GALC, ANO5, ELAC1, CARD19, HK2, HCP5, BTN2A2, F9, ITFG1, FOSB, HEG1, AQP4, TNRC6A, LZTS3, CLXN, DGCR6L, HJURP, PIK3R3, STX12, TENM1, SHC2, CANT1,
MIMS1, ERLN, SCD, FOXQ1, CAMTA1, BIRC5, GNL3L, COX6B2, WDR33, SPAG8, DDI1, FBXO7, IQCB1, ADRA2B, PRSS21, LINC01205, TENT5A, AK5, FKBP6, SEC14L4, NKAIN1, DPT, TMEM130, HADHA, ANO10,
CRYZ, FNTB, SMU1, PTPRJ, BACH1, TPM3, HDAC3, HDAC2, CHURC1-FNTB, NIPSNAP3B, PTGER2, L1CAM, SVEP1, CELF4, SPRY4, GCOM1, GOLGA7, POLR2M, SLC18A2, INO80D, RILPL2, ZBTB45, SH3TC2, HECTD4, RAVER2,
TOR4A, CEBPA, PPP1R13B, TMEM71, HINT3, ZNF585B, C1QTNF8, LIPG, SPOP, PCDH19, STK17B
